Organism: Homo sapiens
Source: Alliance of Genome Resources disease annotations
Evidence codes: IAGP association of genotype and phenotype

Associated genes (1):
- KCNB1 (potassium voltage-gated channel subfamily B member 1): implicated, IAGP; IAGP PMID:28806457

Disease: developmental and epileptic encephalopathy 26
A developmental and epileptic encephalopathy characterized by onset in the first years of life of seizures, developmental delay, intellectual disability, poor speech, and behavioral abnormalities that has material basis in heterozygous mutation in the KCNB1 gene on chromosome 20q13.
Identifier: DOID:0080461
Synonyms: DEE26; early infantile epileptic encephalopathy 26; EIEE26; epileptic encephalopathy-26; KCNB1-related disorder
Parent terms: is a early infantile epileptic encephalopathy; is a autosomal dominant disease; is a developmental and epileptic encephalopathy
